Gene set: TG(20:0/15:0/20:2n6)
Species: Homo sapiens
Database: Harmonizome dataset HMDB Metabolites of Enzymes
Link: http://www.hmdb.ca/metabolites/HMDB45516
Set type: metabolite
Association: protein-metabolite associations by manual literature curation
Measurement: association by literature curation

Genes (34):
- APOA1 (apolipoprotein A1)
- APOA4 (apolipoprotein A4)
- APOA5 (apolipoprotein A5)
- APOB (apolipoprotein B)
- APOC3 (apolipoprotein C3)
- APOE (apolipoprotein E)
- CD36 (CD36 molecule (CD36 blood group))
- CEL (carboxyl ester lipase)
- CES1 (carboxylesterase 1)
- CETP (cholesteryl ester transfer protein)
- CPT1A (carnitine palmitoyltransferase 1A)
- CPT1B (carnitine palmitoyltransferase 1B)
- CPT2 (carnitine palmitoyltransferase 2)
- DGAT1 (diacylglycerol O-acyltransferase 1)
- DGAT2 (diacylglycerol O-acyltransferase 2)
- LIPA (lipase A, lysosomal acid type)
- LIPC (lipase C, hepatic type)
- LIPE (lipase E, hormone sensitive type)
- LIPF (lipase F, gastric type)
- LIPG (lipase G, endothelial type)
- LPL (lipoprotein lipase)
- MGLL (monoglyceride lipase)
- MOGAT1 (monoacylglycerol O-acyltransferase 1)
- MOGAT2 (monoacylglycerol O-acyltransferase 2)
- MOGAT3 (monoacylglycerol O-acyltransferase 3)
- MTTP (microsomal triglyceride transfer protein)
- P4HB (prolyl 4-hydroxylase subunit beta)
- PLB1 (phospholipase B1)
- PNLIP (pancreatic lipase)
- PNLIPRP1 (pancreatic lipase related protein 1)
- PNLIPRP2 (pancreatic lipase related protein 2 (gene/pseudogene))
- PNPLA3 (patatin like domain 3, 1-acylglycerol-3-phosphate O-acyltransferase)
- PNPLA4 (patatin like domain 4, phospholipase and triacylglycerol lipase)
- SLC27A1 (solute carrier family 27 member 1)
